Organism: Mus musculus (genes given as human orthologs)
Source: Harmonizome dataset MPO Gene-Phenotype Associations
Set type: phenotype
Association: gene-phenotype associations from phenotyping studies of knockout mice
Measurement: association by various assays depending on phenotype

Genes (25):
APBA2, ARX, BBS1, BBS4, CYP19A1, DRD2, EN2, ESR1, FMR1, GAD2, GDI1, GNG2, GRIA1, GRIN1, GRN, GTF2IRD1, KIRREL3, LSAMP, MC5R, NOS1, OPHN1, RGS4, SYN3, TRPC2, ZIC2

Set: decreased aggression towards mice
when compared to controls, subjects exhibit less than normal level of domineering, assaultive posture and/or hostile physical action towards other mice (Mammalian Phenotype Ontology, MP_0003863)
Link: http://www.informatics.jax.org/searches/Phat.cgi?id=MP:0003863
